Organism: Saccharomyces cerevisiae
Source: YeastEnrichr library GO Cellular Component 2018
Set type: genes annotated to a Gene Ontology cellular component

Genes (21):
AMA1 APC1 APC11 APC2 APC4 APC5 APC9 CDC16 CDC20 CDC23 CDC26 CDC27 CDC4 CDH1 DOC1 HRT1 MET30 MND2 SLX5 SLX8 SWM1

Gene set: nuclear ubiquitin ligase complex (GO:0000152)
